RPLP2
Homo sapiens, miEAA, NPInter mature

microRNAs (22):
hsa-miR-103a-2-5p hsa-miR-1205 hsa-miR-1207-3p hsa-miR-143-3p hsa-miR-15b-5p hsa-miR-16-1-3p hsa-miR-182-3p hsa-miR-1909-3p hsa-miR-193b-3p hsa-miR-195-3p hsa-miR-205-3p hsa-miR-31-5p hsa-miR-338-3p hsa-miR-424-5p hsa-miR-4770 hsa-miR-497-3p hsa-miR-503-3p hsa-miR-505-3p hsa-miR-576-3p hsa-miR-6088 hsa-miR-766-3p hsa-miR-939-5p
